# Hereditary Hemorrhagic Telangiectasia, Type 1

Organism: Rattus norvegicus
Source: Rat Genome Database disease ontology annotations
Evidence codes: ISO sequence orthology

Hereditary hemorrhagic telangiectasia (HHT) is an autosomal dominant vascular dysplasia leading to telangiectases and arteriovenous malformations of skin, mucosa, and viscera. Epistaxis and gastrointestinal bleeding are frequent complications of mucosal involvement. Visceral involvement includes that of the lung, liver, and brain. The most frequent form of hereditary hemorrhagic telangiectasia maps to the long arm of chromosome 9. Hereditary hemorrhagic telangiectasia type 1 (HHT1) is caused by heterozygous mutation in the gene encoding endoglin (ENG) on chromosome 9q34. (OMIM)

Genes annotated directly (3):
- Eng (endoglin): ISO from OMIM; ISO from ClinVar PMID:10625079; ISO PMID:15907823
- Psen1 (presenilin 1): ISO from ClinVar PMID:25741868
- Tgfb1 (transforming growth factor, beta 1): ISO PMID:15907823

Identifier: DOID:9002350
Synonyms: Haemorrhagic Telangiectasia 1; HHT1
Parent terms: is a hereditary hemorrhagic telangiectasia
